# GO0042054 histone methyltransferase activity

Organism: Homo sapiens
Source: miEAA, miRWalk GO mature

microRNAs (30):
hsa-let-7e-5p, hsa-miR-101-3p, hsa-miR-217-5p, hsa-miR-193b-3p, hsa-miR-19a-3p, hsa-miR-26b-5p, hsa-miR-98-5p, hsa-miR-199a-5p, hsa-miR-30a-5p, hsa-miR-378a-5p, hsa-miR-21-5p, hsa-miR-331-3p, hsa-miR-615-3p, hsa-miR-30c-5p, hsa-miR-138-5p, hsa-miR-155-5p, hsa-miR-17-3p, hsa-miR-93-5p, hsa-miR-124-3p, hsa-miR-214-3p, hsa-let-7a-5p, hsa-miR-25-3p, hsa-miR-30d-5p, hsa-miR-375-3p, hsa-miR-320a-3p,
hsa-miR-484, hsa-miR-92b-3p, hsa-miR-92a-3p, hsa-miR-26a-5p, hsa-miR-877-3p
